# Endothall

Organism: Homo sapiens
Source: Probes & Drugs

Targets (4):
- GMNN (geminin DNA replication inhibitor): biochemical pActivity 4.9
- KDM4E (lysine demethylase 4E): biochemical pActivity 4.4
- LMNA (lamin A/C): biochemical pActivity 4.72
- PMP22 (peripheral myelin protein 22): biochemical pActivity 4.32
